Gene list: Gynandroblastoma
Species: Homo sapiens
Database: Enrichr library Rare Diseases GeneRIF ARCHS4 Predictions
Set type: genes associated with a disease
Resource: https://www.ncbi.nlm.nih.gov/gene/about-generif

Genes (200):
ABL1, ACTN1, ACTN4, ADAM15, ADAM9, ADIPOR2, AKT1, AKT1S1, ANKRD52, ANO6, AP3D1, APH1A, ARHGAP35, ATRN, BAG6, BCAR1, BCL9L, BLTP2, CALR, CANT1, CAPN1, CAPNS1, CARM1, CD151, CDC42BPB,
CDC42EP1, CENPB, CEP170B, CERS2, CHPF, CHPF2, CKAP4, CLIC4, CLPTM1, CLTC, CLUH, CNOT12, COL18A1, COPG1, CRTAP, CTNNA1, CTNND1, DAG1, DDB1, DLST, DVL3, ECE1, EIF3B, EIF4G1, EPHB4,
ERF, ERGIC1, EXT1, FAM120A, FGFRL1, FKBP10, FLII, FLNA, FLNB, FUBP3, GALNT2, GANAB, GBF1, GCN1, GIPC1, GNB2, GNG12, GPC1, GPR107, GTF3C1, HDGF, HDLBP, HNRNPL, HNRNPUL1, HUWE1,
HYOU1, ICMT, INF2, INPPL1, INTS1, IRAK1, IRS1, ISY1-RAB43, ITGB1, ITGB5, KDELR2, KDM5C, KHSRP, KIF1C, KIRREL1, LAMB1, LAMB2, LAMC1, LAMP1, LASP1, LMNA, LMNB2, LONP1, LRP5, LRRC59,
MBTPS1, MGAT4B, MLEC, MOGS, MYH9, MYO1B, MYO1C, MYOF, NACC1, NDST1, NECTIN2, NELFB, NFE2L1, NHSL3, NIBAN2, NOMO1, NOMO2, NOP9, NOTCH2, OSMR, P4HB, PCNX3, PDIA4, PHRF1, PIEZO1,
PIP5K1A, PKM, PLCB3, PLOD1, PLXNB2, POFUT1, PRKCSH, PRRC2A, PSMD3, PTBP1, PTK7, PTPA, PTPN11, PTPRK, PTTG1IP, PVR, RAB11FIP5, RAB35, RAD23B, RHBDF1, RPN1, RRBP1, SACK1H, SCAF1, SCARB1,
SCRIB, SDF4, SEC16A, SEC61A1, SENP3, SEPTIN9, SERPINH1, SH3BP4, SHB, SHC1, SLC12A4, SLC1A5, SLC27A4, SLC39A14, SLC39A7, SLC4A2, SLC7A1, SLC9A1, SMARCD2, SMG5, SNX33, STRN4, SUPT6H, SURF4, SYDE1,
SZRD1, TAOK2, TBC1D9B, TJP2, TM9SF3, TMEM184B, TMEM63B, TNFRSF12A, TPD52L2, TPM4, TRAF7, TRIM28, TRIP12, U2AF2, UBE2Z, UBE3C, UPF1, USP5, VAV2, VCP, WDR1, YAP1, YKT6, ZC3H7B, ZDHHC5
